Transcription factor: PBX4 (PBX homeobox 4)
Species: Homo sapiens
Database: ChEA3 tissue library, osteoblast
Content: genes co-expressed with the factor in samples of this tissue

Co-expressed genes (300):
HOXD13, HELZ2, SLC22A31, HOXC13, GNAZ, TLNRD1, AL078584.1, UNK, CAPN15, ADGRG6, ECEL1P2, MAMSTR, SAP25, ZC3H4, LYPD3, WDR90, CST5, CACTIN, RPL26P3, PRDM8, BATF2, SCRIB, RP11-22B23.1, OGFR, NDRG4,
LLGL1, ISL1, LMNB2, E2F4, CHTF18, C21orf58, FAM167A, GTPBP3, C1orf226, VSIG2, REPIN1, UPF1, LTK, NAA40, TOR4A, EPOR, CPSF1, ZBED10P, TERT, REXO1, PPM1F, TRABD, LYL1, CSNK1E, SLC27A2,
TRIM14, PRLR, MATN2, TELO2, RAD51L3-RFFL, DDX12P, ZNF703, FBRSL1, TBX3, RANBP3, OR13C2, CTD-2410N18.5, REC8, SAFB, RAD9A, CDC42EP4, CSNK1D, DLL1, FZR1, TRIM55, BRAT1, ADAT3, TFAP2A, GATA2, ARAP3,
NWD2, LCN2, SALL1, CTB-50L17.10, FBXL19, KCNQ3, FAM110A, PCDH8, NKX2-8, GUSB, TBX20, COL7A1, CTD-2545G14.7, IL4I1, SETD1A, ZNF536, AGRN, N4BP3, HOXC11, TOP3B, BRD9, BHLHE23, CARD18, GRPEL2P3, IGHV7-81,
IGLC3, OR2AT2P, OR7E163P, RP11-273P3.1, RP11-63E5.1, ZNF710, MED25, RTL10, PARP1, CAVIN2, NELFA, PIM3, PSRC1, HAUS5, AC018738.2, KHSRP, SCGB1C1, TRDV2, NYAP1, TBX5, PSG9, ANO4, HSPB3, SRRT, DNAAF5,
HLA-C, TMA16P1, GTPBP1, CLDN11, PAX3, CSNK1G2, FRS3, HOXD12, HOXC12, ADAR, SERPINH1P1, PLCH1, RP11-169K16.8, RP11-468E2.4, SSTR1, HMG20B, TAF6, DDX11, ATP5F1EP2, MEN1, GOT2P3, STK24P1, GLRXP3, MSMP, MLLT6,
GPRC5B, ATXN7L2, NDOR1, TNFAIP2, ZNF598, RNF31, SNCG, TBX4, HS3ST3A1, CSF3, TMEM94, AHCYP3, VAT1L, RSPO4, PSG10P, CHST14, MAP3K11, SFRP1, RHOT2, HSP90AA6P, NOG, NFATC2IP, TMEM235, RP3-509I19.1, SLC4A11,
POLR2A, HCFC1, SKP2, KIF18B, ZC3H3, TMEM132A, EIF4BP2, RP11-461G12.2, ZDHHC23, OLFM4, RPSAP53, CTA-351J1.1, CNN2P1, POLE, SLX1B, MAGEC2, SP9, PRIMA1, SNX19P2, RP11-134F2.7, KLK6, DDX51, LRRC14, SLC2A4RG, PRKAR2B,
DNAJA1P2, INO80E, PRR12, OTULINL, SCAF1, DUS1L, CORO6, DUSP4, RPL3P2, RASSF5, MGAT1, RP11-537H15.4, TRIP6, MTA1, TJAP1, RPS6KA4, CIT, TRHDE, CDC25B, GRK2, CCAR2, RP11-872D17.8, HNRNPL, IRF9, PGM5P4,
PTBP1, MAGEA3, ZNF775, HNRNPA1P69, CTSC, FOXF1, ADCY3, SUCLA2P1, PBX2, NELFB, TICRR, TCIM, EEF1A1P1, SRSF4, UCN2, ILF3, CTD-2576F9.1, ESPL1, OAS3, RPL39P5, F10, KLHL17, RP11-64K7.1, PSG4, WDR5,
SMPD4, XXBAC-BPG246D15.9, CPXM2, RPS15P5, KRTAP10-6, SNAI1P1, GRIN2D, CNTROB, LMNB1, CHRM2, TRIM28, INCENP, MED15, RP11-815N9.2, DHX38, RECQL4, PGS1, NUP62, SOCS1, SNRPEP2, TESMIN, CAMK1G, SYMPK, GAGE12J, ACP5,
CPXM1, SH2B2, ANKRD19P, SIRPAP1, CIDEB, GPX1P2, DKK1, TRIP10, ARID3A, DMRT2, PRKG2, RPL36A-HNRNPH2, RP11-831H9.11, TMEM39B, TRMU, NSD2, TRAF7, CLIC6, CNNM1, RP11-46D6.4, TBX2, IL7R, STAMBPL1, RBM14, PRKD2
